protein disulfide isomerase activity
Candida parapsilosis CDC317, Gene Ontology annotations

Catalysis of the rearrangement of both intrachain and interchain disulfide bonds in proteins.

Identifier: GO:0003756
Synonyms: disulphide bond formation; protein disulfide-isomerase; protein disulphide isomerase activity; protein thiol-disulfide exchange; protein thiol-disulphide exchange
Parent terms: is a intramolecular oxidoreductase activity, transposing S-S bonds; is a catalytic activity, acting on a protein
Aspect: molecular function
Evidence codes: IEA electronic annotation

Genes annotated directly (1):
- CPAR2_101980 (uncharacterized protein): enables, IEA
